PGLYRP1 (Homo sapiens): relations recorded in curated interaction databases

PGLYRP1 interacts with CNRIP1 (IntAct/BioGRID) [PMID 26186194, 28514442, 33961781]; HSPBP1 (BioGRID) [PMID 21247889]; IFNA2 (IntAct/BioGRID) [PMID 26186194, 28514442, 33961781]; KLK10 (BioGRID) [PMID 33961781]; LIMK2 (IntAct/BioGRID) [PMID 32707033]; YWHAZ (IntAct) [PMID 15161933].